GO term: chondrocyte development involved in endochondral bone morphogenesis
Species: Rattus norvegicus
Database: Gene Ontology annotations
Description: The progression of a chondrocyte over time from after its commitment to its mature state where the chondrocyte will contribute to the shaping of an endochondral bone.
Identifier: GO:0003433
Parent terms: is a chondrocyte development; part of chondrocyte differentiation involved in endochondral bone morphogenesis
Child terms with annotated genes: growth plate cartilage chondrocyte development (9)
Aspect: biological process
Evidence codes: ISO sequence orthology

Genes annotated directly (2):
- Smpd3 (sphingomyelin phosphodiesterase 3): acts upstream of or within, ISO
- Serpinh1 (serpin family H member 1): acts upstream of or within, ISO

Further genes annotated to more specific terms (9):
Ctdspl2, Poc1a, Cst5, Col27a1, Ext1, Tsku, Sox9, Tgfbr2, Rarg
